Gene group: Non-coding RNAs (part 3 of 4)
Species: Homo sapiens
Database: HGNC gene groups
Description: A non-coding RNA (ncRNA) is a functional RNA molecule that is not translated into a protein. Less-frequently used synonyms are non-protein-coding RNA (npcRNA), non-messenger RNA (nmRNA) and functional RNA (fRNA). The term small RNA (sRNA) is often used for short bacterial ncRNAs. The DNA sequence from which a non-coding RNA is transcribed is often called an RNA gene.  Non-coding RNA genes include highly abundant and functionally important RNAs such as transfer RNA (tRNA) and ribosomal RNA (rRNA), as well as RNAs such as snoRNAs, microRNAs, siRNAs, snRNAs, exRNAs, and piRNAs and the long ncRNAs that include examples such as Xist and HOTAIR (see here for a more complete list of ncRNAs). The number of ncRNAs encoded within the human genome is unknown, however recent transcriptomic and bioinformatic studies suggest the existence of thousands of ncRNAs., but see Since many of the newly identified ncRNAs have not been validated for their function, it is possible that many are non-functional. References: PMID:32090359.
Identifier: HGNC group 475
Child terms with annotated genes: MicroRNAs (MIR) (1912); Transfer RNAs (TR) (611); Long non-coding RNAs (6695); Small nucleolar RNAs (564); Ribosomal RNAs (64); Small nuclear RNAs (51); Piwi-interacting RNA clusters (PIRC) (114); Vault RNAs (VTRNA) (6); RNAs, Ro60-associated Y (RNY) (4); Small NF90 (ILF3) associated RNAs (SNAR) (28)

Long non-coding RNAs, continued:
LINC01750, LINC01751, LINC01752, LINC01753, LINC01754, LINC01755, LINC01756, LINC01757, LINC01758, LINC01760, LINC01761, LINC01762, LINC01763, LINC01765, LINC01766, LINC01767, LINC01768, LINC01770, LINC01772, LINC01773, LINC01774, LINC01775, LINC01776, LINC01777, LINC01778,
LINC01779, LINC01780, LINC01781, LINC01782, LINC01783, LINC01784, LINC01785, LINC01786, LINC01787, LINC01788, LINC01789, LINC01790, LINC01791, LINC01792, LINC01794, LINC01795, LINC01796, LINC01797, LINC01798, LINC01800, LINC01801, LINC01802, LINC01803, LINC01804, LINC01805,
LINC01806, LINC01807, LINC01808, LINC01809, LINC01810, LINC01811, LINC01812, LINC01813, LINC01815, LINC01816, LINC01817, LINC01818, LINC01819, LINC01820, LINC01821, LINC01822, LINC01823, LINC01824, LINC01825, LINC01826, LINC01827, LINC01828, LINC01829, LINC01830, LINC01831,
LINC01832, LINC01833, LINC01834, LINC01836, LINC01837, LINC01838, LINC01839, LINC01840, LINC01841, LINC01842, LINC01843, LINC01845, LINC01846, LINC01847, LINC01848, LINC01849, LINC01850, LINC01851, LINC01852, LINC01853, LINC01854, LINC01856, LINC01858, LINC01859, LINC01861,
LINC01863, LINC01864, LINC01865, LINC01866, LINC01867, LINC01868, LINC01870, LINC01871, LINC01872, LINC01873, LINC01874, LINC01875, LINC01876, LINC01877, LINC01878, LINC01880, LINC01881, LINC01882, LINC01883, LINC01884, LINC01885, LINC01886, LINC01887, LINC01888, LINC01889,
LINC01890, LINC01891, LINC01892, LINC01893, LINC01894, LINC01895, LINC01896, LINC01897, LINC01898, LINC01899, LINC01900, LINC01901, LINC01902, LINC01903, LINC01904, LINC01905, LINC01906, LINC01907, LINC01908, LINC01909, LINC01910, LINC01911, LINC01912, LINC01913, LINC01914,
LINC01915, LINC01916, LINC01917, LINC01919, LINC01920, LINC01922, LINC01923, LINC01924, LINC01925, LINC01926, LINC01927, LINC01928, LINC01929, LINC01930, LINC01931, LINC01932, LINC01933, LINC01934, LINC01935, LINC01936, LINC01937, LINC01938, LINC01939, LINC01940, LINC01941,
LINC01942, LINC01943, LINC01944, LINC01945, LINC01946, LINC01947, LINC01948, LINC01949, LINC01950, LINC01951, LINC01953, LINC01954, LINC01955, LINC01956, LINC01957, LINC01958, LINC01960, LINC01961, LINC01962, LINC01963, LINC01964, LINC01965, LINC01966, LINC01967, LINC01968,
LINC01970, LINC01971, LINC01972, LINC01973, LINC01975, LINC01976, LINC01977, LINC01978, LINC01979, LINC01980, LINC01981, LINC01982, LINC01983, LINC01985, LINC01986, LINC01987, LINC01988, LINC01989, LINC01990, LINC01991, LINC01992, LINC01993, LINC01994, LINC01996, LINC01997,
LINC01998, LINC01999, LINC02000, LINC02002, LINC02003, LINC02004, LINC02005, LINC02006, LINC02008, LINC02009, LINC02010, LINC02011, LINC02012, LINC02013, LINC02014, LINC02015, LINC02016, LINC02017, LINC02018, LINC02019, LINC02020, LINC02021, LINC02022, LINC02023, LINC02024,
LINC02025, LINC02026, LINC02027, LINC02028, LINC02029, LINC02030, LINC02031, LINC02032, LINC02033, LINC02034, LINC02035, LINC02037, LINC02038, LINC02039, LINC02040, LINC02041, LINC02042, LINC02043, LINC02044, LINC02045, LINC02046, LINC02047, LINC02048, LINC02049, LINC02050,
LINC02051, LINC02052, LINC02053, LINC02054, LINC02055, LINC02057, LINC02058, LINC02059, LINC02061, LINC02063, LINC02064, LINC02065, LINC02066, LINC02067, LINC02068, LINC02069, LINC02070, LINC02071, LINC02072, LINC02073, LINC02074, LINC02075, LINC02076, LINC02077, LINC02078,
LINC02079, LINC02080, LINC02082, LINC02083, LINC02084, LINC02086, LINC02087, LINC02088, LINC02089, LINC02090, LINC02091, LINC02092, LINC02093, LINC02094, LINC02096, LINC02097, LINC02098, LINC02099, LINC02100, LINC02101, LINC02102, LINC02103, LINC02104, LINC02105, LINC02106,
LINC02107, LINC02108, LINC02109, LINC02111, LINC02112, LINC02113, LINC02114, LINC02115, LINC02116, LINC02117, LINC02118, LINC02119, LINC02120, LINC02121, LINC02122, LINC02123, LINC02124, LINC02125, LINC02126, LINC02127, LINC02128, LINC02129, LINC02130, LINC02131, LINC02132,
LINC02133, LINC02134, LINC02135, LINC02136, LINC02137, LINC02138, LINC02139, LINC02140, LINC02141, LINC02142, LINC02143, LINC02144, LINC02145, LINC02146, LINC02147, LINC02148, LINC02149, LINC02150, LINC02151, LINC02152, LINC02153, LINC02154, LINC02156, LINC02157, LINC02159,
LINC02160, LINC02161, LINC02162, LINC02164, LINC02165, LINC02166, LINC02167, LINC02168, LINC02169, LINC02171, LINC02172, LINC02173, LINC02174, LINC02175, LINC02176, LINC02177, LINC02178, LINC02179, LINC02180, LINC02181, LINC02182, LINC02183, LINC02184, LINC02185, LINC02186,
LINC02188, LINC02189, LINC02190, LINC02191, LINC02192, LINC02194, LINC02195, LINC02196, LINC02197, LINC02198, LINC02199, LINC02200, LINC02201, LINC02202, LINC02203, LINC02204, LINC02205, LINC02207, LINC02208, LINC02209, LINC02210, LINC02211, LINC02212, LINC02213, LINC02214,
LINC02215, LINC02216, LINC02217, LINC02218, LINC02219, LINC02220, LINC02221, LINC02222, LINC02223, LINC02225, LINC02226, LINC02227, LINC02228, LINC02229, LINC02230, LINC02231, LINC02232, LINC02233, LINC02235, LINC02236, LINC02237, LINC02238, LINC02239, LINC02240, LINC02241,
LINC02242, LINC02243, LINC02244, LINC02245, LINC02247, LINC02248, LINC02249, LINC02250, LINC02251, LINC02252, LINC02253, LINC02255, LINC02256, LINC02258, LINC02259, LINC02260, LINC02261, LINC02262, LINC02263, LINC02264, LINC02265, LINC02266, LINC02267, LINC02268, LINC02269,
LINC02270, LINC02271, LINC02272, LINC02273, LINC02274, LINC02275, LINC02276, LINC02277, LINC02278, LINC02279, LINC02280, LINC02281, LINC02282, LINC02283, LINC02284, LINC02285, LINC02286, LINC02287, LINC02288, LINC02289, LINC02290, LINC02291, LINC02292, LINC02293, LINC02294,
LINC02295, LINC02296, LINC02297, LINC02298, LINC02299, LINC02300, LINC02301, LINC02303, LINC02304, LINC02305, LINC02306, LINC02307, LINC02308, LINC02309, LINC02310, LINC02311, LINC02312, LINC02313, LINC02314, LINC02315, LINC02316, LINC02317, LINC02318, LINC02319, LINC02320,
LINC02321, LINC02322, LINC02323, LINC02324, LINC02325, LINC02326, LINC02327, LINC02328, LINC02329, LINC02330, LINC02331, LINC02332, LINC02333, LINC02334, LINC02335, LINC02336, LINC02337, LINC02338, LINC02339, LINC02341, LINC02342, LINC02343, LINC02344, LINC02345, LINC02346,
LINC02347, LINC02348, LINC02349, LINC02350, LINC02351, LINC02352, LINC02353, LINC02354, LINC02355, LINC02356, LINC02357, LINC02358, LINC02359, LINC02360, LINC02361, LINC02362, LINC02363, LINC02364, LINC02365, LINC02366, LINC02367, LINC02368, LINC02369, LINC02370, LINC02371,
LINC02372, LINC02373, LINC02374, LINC02375, LINC02376, LINC02377, LINC02378, LINC02379, LINC02380, LINC02381, LINC02382, LINC02383, LINC02384, LINC02385, LINC02386, LINC02387, LINC02388, LINC02389, LINC02390, LINC02391, LINC02392, LINC02393, LINC02394, LINC02395, LINC02396,
LINC02397, LINC02398, LINC02399, LINC02400, LINC02401, LINC02402, LINC02403, LINC02404, LINC02405, LINC02406, LINC02408, LINC02409, LINC02410, LINC02411, LINC02412, LINC02413, LINC02414, LINC02415, LINC02416, LINC02417, LINC02418, LINC02419, LINC02420, LINC02421, LINC02422,
LINC02423, LINC02424, LINC02425, LINC02426, LINC02427, LINC02428, LINC02429, LINC02430, LINC02431, LINC02432, LINC02433, LINC02434, LINC02435, LINC02436, LINC02437, LINC02438, LINC02439, LINC02440, LINC02441, LINC02442, LINC02443, LINC02444, LINC02445, LINC02446, LINC02447,
LINC02448, LINC02449, LINC02450, LINC02452, LINC02453, LINC02454, LINC02455, LINC02456, LINC02457, LINC02458, LINC02459, LINC02460, LINC02461, LINC02462, LINC02463, LINC02464, LINC02465, LINC02466, LINC02468, LINC02469, LINC02470, LINC02471, LINC02472, LINC02473, LINC02474,
LINC02475, LINC02476, LINC02477, LINC02478, LINC02479, LINC02480, LINC02481, LINC02482, LINC02483, LINC02484, LINC02485, LINC02487, LINC02489, LINC02490, LINC02491, LINC02492, LINC02493, LINC02494, LINC02496, LINC02497, LINC02498, LINC02499, LINC02500, LINC02501, LINC02502,
LINC02503, LINC02504, LINC02505, LINC02506, LINC02507, LINC02508, LINC02509, LINC02510, LINC02511, LINC02512, LINC02513, LINC02514, LINC02515, LINC02516, LINC02517, LINC02518, LINC02519, LINC02520, LINC02521, LINC02522, LINC02523, LINC02524, LINC02525, LINC02526, LINC02527,
LINC02529, LINC02530, LINC02531, LINC02532, LINC02533, LINC02534, LINC02535, LINC02536, LINC02537, LINC02538, LINC02539, LINC02540, LINC02541, LINC02542, LINC02543, LINC02545, LINC02546, LINC02547, LINC02548, LINC02549, LINC02550, LINC02551, LINC02552, LINC02553, LINC02554,
LINC02555, LINC02556, LINC02557, LINC02558, LINC02559, LINC02560, LINC02561, LINC02562, LINC02563, LINC02564, LINC02565, LINC02566, LINC02567, LINC02568, LINC02569, LINC02570, LINC02571, LINC02572, LINC02573, LINC02574, LINC02575, LINC02576, LINC02577, LINC02578, LINC02579,
LINC02580, LINC02582, LINC02583, LINC02584, LINC02585, LINC02587, LINC02589, LINC02591, LINC02593, LINC02594, LINC02596, LINC02597, LINC02598, LINC02599, LINC02600, LINC02601, LINC02602, LINC02603, LINC02604, LINC02605, LINC02606, LINC02607, LINC02608, LINC02609, LINC02610,
LINC02611, LINC02612, LINC02613, LINC02614, LINC02615, LINC02616, LINC02617, LINC02619, LINC02620, LINC02621, LINC02622, LINC02623, LINC02624, LINC02625, LINC02626, LINC02627, LINC02628, LINC02629, LINC02630, LINC02631, LINC02632, LINC02633, LINC02635, LINC02636, LINC02637,
LINC02639, LINC02640, LINC02641, LINC02642, LINC02643, LINC02644, LINC02645, LINC02646, LINC02647, LINC02648, LINC02649, LINC02650, LINC02651, LINC02652, LINC02653, LINC02654, LINC02655, LINC02656, LINC02658, LINC02659, LINC02660, LINC02661, LINC02662, LINC02663, LINC02664,
LINC02665, LINC02666, LINC02667, LINC02668, LINC02669, LINC02670, LINC02671, LINC02672, LINC02673, LINC02674, LINC02675, LINC02676, LINC02677, LINC02678, LINC02679, LINC02680, LINC02681, LINC02682, LINC02683, LINC02684, LINC02685, LINC02686, LINC02687, LINC02688, LINC02689,
LINC02690, LINC02691, LINC02692, LINC02693, LINC02694, LINC02695, LINC02697, LINC02698, LINC02699, LINC02700, LINC02701, LINC02702, LINC02703, LINC02704, LINC02705, LINC02706, LINC02707, LINC02708, LINC02709, LINC02710, LINC02711, LINC02712, LINC02713, LINC02714, LINC02715,
LINC02716, LINC02717, LINC02718, LINC02719, LINC02720, LINC02721, LINC02722, LINC02723, LINC02724, LINC02725, LINC02726, LINC02727, LINC02728, LINC02729, LINC02730, LINC02731, LINC02732, LINC02733, LINC02734, LINC02735, LINC02736, LINC02737, LINC02739, LINC02740, LINC02741,
LINC02742, LINC02743, LINC02744, LINC02745, LINC02746, LINC02747, LINC02748, LINC02749, LINC02750, LINC02751, LINC02752, LINC02753, LINC02754, LINC02755, LINC02756, LINC02757, LINC02758, LINC02759, LINC02760, LINC02761, LINC02762, LINC02763, LINC02764, LINC02765, LINC02766,
LINC02767, LINC02768, LINC02769, LINC02770, LINC02771, LINC02772, LINC02773, LINC02774, LINC02775, LINC02777, LINC02778, LINC02779, LINC02780, LINC02781, LINC02782, LINC02783, LINC02784, LINC02786, LINC02787, LINC02788, LINC02789, LINC02790, LINC02791, LINC02792, LINC02793,
LINC02794, LINC02795, LINC02796, LINC02798, LINC02799, LINC02800, LINC02801, LINC02802, LINC02803, LINC02805, LINC02806, LINC02808, LINC02809, LINC02810, LINC02811, LINC02812, LINC02813, LINC02814, LINC02816, LINC02817, LINC02818, LINC02819, LINC02820, LINC02821, LINC02822,
LINC02823, LINC02824, LINC02825, LINC02826, LINC02827, LINC02828, LINC02829, LINC02830, LINC02831, LINC02832, LINC02833, LINC02834, LINC02835, LINC02836, LINC02837, LINC02838, LINC02839, LINC02840, LINC02841, LINC02842, LINC02843, LINC02844, LINC02845, LINC02846, LINC02847,
LINC02848, LINC02849, LINC02850, LINC02852, LINC02853, LINC02854, LINC02855, LINC02856, LINC02857, LINC02858, LINC02859, LINC02860, LINC02862, LINC02863, LINC02864, LINC02865, LINC02866, LINC02868, LINC02869, LINC02870, LINC02871, LINC02872, LINC02873, LINC02874, LINC02875,
LINC02877, LINC02878, LINC02879, LINC02880, LINC02881, LINC02882, LINC02883, LINC02884, LINC02885, LINC02886, LINC02887, LINC02888, LINC02889, LINC02890, LINC02891, LINC02893, LINC02894, LINC02895, LINC02896, LINC02897, LINC02898, LINC02899, LINC02900, LINC02901, LINC02902,
LINC02903, LINC02905, LINC02906, LINC02907, LINC02908, LINC02909, LINC02911, LINC02912, LINC02913, LINC02914, LINC02915, LINC02916, LINC02917, LINC02918, LINC02919, LINC02920, LINC02922, LINC02923, LINC02924, LINC02925, LINC02926, LINC02927, LINC02928, LINC02929, LINC02930,
LINC02931, LINC02932, LINC02933, LINC02934, LINC02935, LINC02936, LINC02937, LINC02938, LINC02939, LINC02940, LINC02941, LINC02942, LINC02943, LINC02944, LINC02945, LINC02946, LINC02947, LINC02948, LINC02949, LINC02950, LINC02951, LINC02952, LINC02953, LINC02954, LINC02955,
LINC02956, LINC02957, LINC02958, LINC02959, LINC02960, LINC02961, LINC02963, LINC02964, LINC02965, LINC02966, LINC02967, LINC02968, LINC02970, LINC02971, LINC02972, LINC02973, LINC02974, LINC02975, LINC02976, LINC02977, LINC02978, LINC02979, LINC02980, LINC02981, LINC02982,
LINC02983, LINC02984, LINC02985, LINC02986, LINC02987, LINC02988, LINC02989, LINC02991, LINC02992, LINC02993, LINC02994, LINC02995, LINC02996, LINC02997, LINC02998, LINC02999, LINC03000, LINC03001, LINC03002, LINC03003, LINC03004, LINC03005, LINC03006, LINC03007, LINC03008,
LINC03009, LINC03010, LINC03011, LINC03012, LINC03013, LINC03014, LINC03015, LINC03016, LINC03017, LINC03018, LINC03019, LINC03020, LINC03021, LINC03022, LINC03023, LINC03024, LINC03025, LINC03026, LINC03027, LINC03028, LINC03029, LINC03030, LINC03031, LINC03032, LINC03033,
LINC03034, LINC03035, LINC03036, LINC03037, LINC03039, LINC03040, LINC03041, LINC03042, LINC03043, LINC03044, LINC03046, LINC03047, LINC03048, LINC03050, LINC03051, LINC03052, LINC03053, LINC03054, LINC03055, LINC03056, LINC03057, LINC03058, LINC03059, LINC03060, LINC03062,
LINC03064, LINC03065, LINC03066, LINC03067, LINC03068, LINC03070, LINC03071, LINC03072, LINC03073, LINC03074, LINC03075, LINC03076, LINC03077, LINC03078, LINC03079, LINC03080, LINC03082, LINC03083, LINC03084, LINC03085, LINC03086, LINC03088, LINC03089, LINC03090, LINC03091,
LINC03092, LINC03093, LINC03094, LINC03095, LINC03096, LINC03097, LINC03098, LINC03099, LINC03100, LINC03101, LINC03102, LINC03103, LINC03104, LINC03105, LINC03106, LINC03107, LINC03108, LINC03109, LINC03110, LINC03111, LINC03112, LINC03113, LINC03114, LINC03116, LINC03117,
LINC03121, LINC03122, LINC03123, LINC03124, LINC03125, LINC03126, LINC03129, LINC03130, LINC03131, LINC03133, LINC03134, LINC03135, LINC03136, LINC03137, LINC03138, LINC03139, LINC03140, LINC03141, LINC03142, LINC03143, LINC03144, LINC03145, LINC03146, LINC03147, LINC03148,
LINC03149, LINC03150, LINC03151, LINC03152, LINC03153, LINC03154, LINC03155, LINC03156, LINC03157, LINC03158, LINC03159, LINC03160, LINC03161, LINC03162, LINC03163, LINC03164, LINC03165, LINC03166, LINC03167, LINC03168, LINC03169, LINC03170, LINC03171, LINC03172, LINC03173,
LINC03174, LINC03175, LINC03176, LINC03177, LINC03178, LINC03179, LINC03180, LINC03181, LINC03182, LINC03183, LINC03184, LINC03185, LINC03187, LINC03188, LINC03189, LINC03190, LINC03191, LINC03193, LINC03194, LINC03195, LINC03196, LINC03197, LINC03198, LINC03199, LINC03200,
LINC03201, LINC03202, LINC03203, LINC03204, LINC03205, LINC03206, LINC03207, LINC03208, LINC03209, LINC03210, LINC03211, LINC03212, LINC03213, LINC03214, LINC03215, LINC03216, LINC03217, LINC03218, LINC03219, LINC03220, LINC03221, LINC03222, LINC03223, LINC03224, LINC03225,
LINC03226, LINC03227, LINC03228, LINCADL, LINCMD1, LINGO1-AS1, LINGO1-AS2, LINP1, LIPC-AS1, LIPE-AS1, LIPT2-AS1, LIRIL2R, LITATS1, LIVAR, LIX1-AS1, LIX1L-AS1, LLPH-DT, LMCD1-AS1, LMF1-AS1, LMLN-AS1, LMNB1-DT, LMNTD2-AS1, LMO7-AS1, LMO7DN, LMOD1-AS1,
LMX1A-AS1, LMX1A-AS2, LMX1B-DT, LNC-LBCS, LNC-RHL1, LNC-WAL, LNCARGI, LNCAROD, LNCARSR, LNCATV, LNCBRM, LNCDAT, LNCEGFL7OS, LNCHR1, LNCMB1, LNCMB2, LNCMB3, LNCNEF, LNCOB1, LNCOC1, LNCOG, LNCPNKY, LNCPOIR, LNCPRESS1, LNCPRESS2,
LNCPTCTS, LNCR-SMAL, LNCRI, LNCRMP, LNCRNA-ATB, LNCRNA-IUR, LNCROPM, LNCSRLR, LNCTAM34A, LNCTSI, LNMICC, LNPPS, LNROP, LNX1-AS1, LNX1-AS2, LOC100507250, LOC105377156, LOH12CR2, LOHAN2, LOLI1, LOXL1-AS1, LOXL2-AS1, LPCAT1-AS1, LPGAT1-AS1, LPIN2-AS1,
LPIN2-AS2, LPP-AS1, LPP-AS2, LRBA-AS1, LRFN5-DT, LRIG2-DT, LRIG3-DT, LROMI1, LRP1-AS, LRP11-AS1, LRP4-AS1, LRP8-DT, LRRC14B-AS1, LRRC2-AS1, LRRC3-DT, LRRC32-AS1, LRRC37A2-AS1, LRRC3B-AS1, LRRC52-AS1, LRRC59-AS1, LRRC7-AS1, LRRC8C-DT, LRRC8D-DT, LRRK1-AS1, LRRK2-DT,
LRRN2-AS1, LRRTM4-AS1, LSAMP-AS1, LSINCT5, LUADT1, LUARIS, LUCAT1, LUNAR1, LURAP1L-AS1, LY6E-DT, LY6G5C-AS1, LY6S-AS1, LY86-AS1, LYPLAL1-AS1, LYPLAL1-DT, LYRM4-AS1, LYRM9-AS1, LZTS1-AS1, MACC1-AS1, MACC1-OT1, MACORIS, MACROD2-AS1, MACROD2-IT1, MAD2L1-DT, MADCAM1-AS1,
MADD-AS1, MAEA-DT, MAFA-AS1, MAFG-AS1, MAFTRR, MAGEA3-DT, MAGEA4-AS1, MAGEA6-DT, MAGEA8-AS1, MAGEB17-AS1, MAGI1-AS1, MAGI1-IT1, MAGI2-AS1, MAGI2-AS2, MAGI2-AS3, MAGOH-DT, MAHAC, MAILR, MAL-AS1, MAL2-AS1, MALAT1, MALINC1, MALNC, MALRD1-AS1, MALT1-AS1,
MAMDC2-AS1, MAML3-AS1, MAML3-AS2, MAN1B1-DT, MAN2A1-DT, MAN2A2-AS1, MANCR, MANEA-DT, MAP1B-AS1, MAP2K5-DT, MAP2K6-AS1, MAP2K7-AS1, MAP3K1-AS1, MAP3K1-DT, MAP3K14-AS1, MAP3K2-DT, MAP3K20-AS1, MAP3K4-AS1, MAP3K5-AS1, MAP3K5-AS2, MAP3K9-DT, MAP4K1-AS1, MAP4K3-DT, MAP6-AS1, MAP7-AS1,
MAP9-AS1, MAPK10-AS1, MAPK6-DT, MAPK8IP3-AS1, MAPKAPK5-AS1, MAPRE3-AS1, MAPT-AS1, MAPT-IT1, MARCHF1-AS1, MARCHF10-AS1, MARCHF10-DT, MARCHF11-AS1, MARCHF11-DT, MARCHF3-DT, MARCHF4-AS1, MARCHF6-DT, MARCO-AS1, MAST3-AS1, MAST4-AS1, MAST4-IT1, MATN1-AS1, MAX-AS1, MBNL1-AS1, MBP-AS1, MBP-AS2,
MBTPS1-DT, MCC-AS1, MCC-AS2, MCCC1-AS1, MCF2L-AS1, MCFD2-AS1, MCHR2-AS1, MCIDAS-AS1, MCM3AP-AS1, MCM8-AS1, MCPH1-AS1, MCPH1-DT, MCTP1-AS1, MCTP1-AS2, MCTP1-AS3, MCUB-AS1, MDC1-AS1, MDN1-AS1, MDS2, ME3-AS1, ME3-DT, MECOM-AS1, MED10-DT, MED28-DT, MED4-AS1,
MED8-AS1, MEF2C-AS1, MEF2C-AS2, MEG3, MEG8, MEG9, MEGF10-DT, MEIKIN-AS1, MEIS1-AS2, MEIS1-AS3, MELTF-AS1, MEPE-AS1, MESTIT1, METAP1-DT, METTL14-DT, MFAP3L-AS1, MFF-DT, MFSD12-AS1, MGAT3-AS1, MGRN1-AS1, MHENCR, MHRT, MIA2-AS1, MIAT, MIATNB,
MICA-AS1, MICAL2-AS1, MICALL2-DT, MICB-DT, MICOS10-DT, MID1IP1-AS1, MIDEAS-AS1, MIER3-AS1, MIF-AS1, MIF4GD-DT, MILIP, MIMT1, MINCR, MINDY2-DT, MIOS-DT, MIR1-1HG, MIR100HG, MIR106AHG, MIR122HG, MIR124-1HG, MIR124-2HG, MIR1302-2HG, MIR1302-9HG, MIR130AHG, MIR133A1HG,
MIR137HG, MIR142HG, MIR155HG, MIR17HG, MIR181A1HG, MIR181A2HG, MIR1915HG, MIR193BHG, MIR194-2HG, MIR200BHG, MIR200CHG, MIR202HG, MIR2052HG, MIR205HG, MIR210HG, MIR2113HG, MIR2117HG, MIR217HG, MIR219A2HG, MIR222HG, MIR223HG, MIR22HG, MIR23AHG, MIR29B2CHG, MIR302CHG,
MIR30DHG, MIR3142HG, MIR3147HG, MIR3150BHG, MIR3171HG, MIR31HG, MIR325HG, MIR34AHG, MIR34BHG, MIR3659HG, MIR365BHG, MIR3660HG, MIR3663HG, MIR3667HG, MIR3677HG, MIR3681HG, MIR378D2HG, MIR381HG, MIR3936HG, MIR3945HG, MIR3976HG, MIR4277HG, MIR4280HG, MIR4290HG, MIR4300HG,
MIR4307HG, MIR4422HG, MIR4432HG, MIR4435-2HG, MIR4453HG, MIR4458HG, MIR4500HG, MIR4527HG, MIR4713HG, MIR4733HG, MIR493HG, MIR497HG, MIR503HG, MIR548A1HG, MIR548BAHG, MIR548XHG, MIR550A3HG, MIR5689HG, MIR570HG, MIR600HG, MIR646HG, MIR663AHG, MIR670HG, MIR7-3HG, MIR762HG,
MIR9-1HG, MIR9-2HG, MIR9-3HG, MIR924HG, MIR99AHG, MIRLET7A1HG, MIRLET7BHG, MIRLET7IHG, MIS18A-AS1, MITA1, MKLN1-AS, MKNK1-AS1, MKX-AS1, MLF1-DT, MLIP-AS1, MLIP-IT1, MMADHC-DT, MME-AS1, MMEL1-AS1, MMP2-AS1, MMP20-AS1, MMP25-AS1, MMRN1-AS1, MNX1-AS1, MNX1-AS2,
MOB1B-AS1, MOCS2-DT, MON2-AS1, MORC1-AS1, MORC2-AS1, MORF4L2-AS1, MPC1-DT, MPDU1-AS1, MPHOSPH6-DT, MPP7-DT, MPPED2-AS1, MPRIP-AS1, MRAP-AS1, MRFAP1-AS1, MRFAP1L1-DT, MRGPRF-AS1, MRGPRG-AS1, MRM3-AS1, MRNIP-DT, MROCKI, MROH2B-DT, MRPL1-AS1, MRPL20-AS1, MRPL20-DT, MRPL23-AS1,
MRPS30-DT, MRPS35-DT, MRPS9-AS1, MRPS9-AS2, MRTFA-AS1, MRTFA-AS2, MSANTD2-AS1, MSC-AS1, MSH2-OT1, MSI2-AS1, MSL3-DT, MSRA-DT, MSRB3-AS1, MT-LIPCAR, MTA1-DT, MTHFD2L-AS1, MTMR12-DT, MTMR9-AS1, MTOR-AS1, MTREX-AS1, MTTP-AS1, MTUS1-DT, MTUS2-AS1, MTUS2-AS2, MUC12-AS1,
MUC20-OT1, MUC5B-AS1, MVP-DT, MX1-AS1, MYADM-AS1, MYADM-AS2, MYB-AS1, MYCBP2-AS1, MYCBP2-AS2, MYCL-AS1, MYCNUT, MYG1-AS1, MYH9-DT, MYHAS, MYL12-AS1, MYL6B-AS1, MYLK-AS1, MYO16-AS1, MYO16-AS2, MYO18B-AS1, MYO1B-AS1, MYO1D-AS1, MYO1D-DT, MYO3B-AS1, MYO7B-AS1,
MYO9A-AS1, MYOCD-AS1, MYOM3-AS1, MYOPARR, MYOSLID, MYOSLID-AS1, MYOZ2-AS1, MYOZ3-AS1, MYRACL, MYREM, MYRF-AS1, MYT1L-AS1, MYT1L-AS2, MZF1-AS1, N4BP2L2-IT2, NAALADL2-AS1, NAALADL2-AS2, NAALADL2-AS3, NACC1-AS1, NADK2-AS1, NAF1-AS1, NAGPA-AS1, NAIP-AS1, NALCN-AS1, NALF1-IT1,
NALT1, NAMA, NAMPT-AS1, NAPA-AS1, NARF-AS1, NARF-AS2, NARF-IT1, NARS2-AS1, NAV2-AS1, NAV2-AS2, NAV2-AS3, NAV2-AS4, NAV2-AS5, NAV2-IT1, NAV3-AS1, NAXD-AS1, NBAT1, NBR2, NCAL1, NCAM1-AS1, NCAM1-AS2, NCBP2-AS1, NCF4-AS1, NCK1-DT, NCK2-AS1,
NCKAP5-AS1, NCKAP5-AS2, NCKAP5-IT1, NCOA7-AS1, NCOR2-AS1, NCRUPAR, NDFIP2-AS1, NDNF-AS1, NDP-AS1, NDST1-AS1, NDST3-AS1, NDUFA6-DT, NDUFB2-AS1, NDUFS7-AS1, NDUFV1-DT, NDUFV2-AS1, NEAT1, NEBL-AS1, NECTIN1-AS1, NECTIN1-DT, NECTIN3-AS1, NECTIN4-AS1, NEDD4L-AS1, NEGR1-IT1, NEIL1-AS1,
NEIL3-AS1, NEK11-AS1, NEK2-DT, NELL1-AS1, NELL1-AS2, NEMP2-DT, NEPRO-AS1, NETO1-DT, NEURL1-AS1, NEUROG2-AS1, NEXN-AS1, NFATC2IP-AS1, NFE2L1-DT, NFIA-AS1, NFIA-AS2, NFIB-AS1, NFIX-AS1, NFKB1-AS1, NFKB1-AS2, NFYC-AS1, NGF-AS1, NGFR-AS1, NHEG1, NHIP, NHS-AS1,
NHSL1-AS1, NIFK-AS1, NIHCOLE, NIM1K-DT, NINJ2-AS1, NIPAL2-AS1, NIPAL4-DT, NIPBL-DT, NKD1-AS1, NKILA, NKX2-1-AS1, NKX2-2-AS1, NKX6-1-DT, NLGN1-AS1, NLGN4Y-AS1, NMBR-AS1, NMU-AS1, NNT-AS1, NOL4L-AS1, NOL4L-DT, NOP14-AS1, NOP53-AS1, NORAD, NOVA1-DT, NPAS2-AS1,
NPHP3-AS1, NPNT-AS1, NPPA-AS1, NPSR1-AS1, NPTN-IT1, NPY2R-AS1, NQO1-AS1, NQO1-DT, NQO2-AS1, NR2F1-AS1, NR2F2-AS1, NR3C2-AS1, NR3C2-DT, NR4A1AS, NRAD1, NRAL, NRAV, NREP-AS1, NRG1-IT1, NRG1-IT3, NRG2-AS1, NRG3-AS1, NRGN-AS1, NRIP3-DT, NRIR,
NRON, NRP2-AS1, NRSN2-AS1, NRXN1-DT, NRXN2-AS1, NRXN3-AS1, NRXN3-AS2, NRXN3-AS3, NSG2-AS1, NSMCE1-DT, NSUN7-AS1, NTM-AS1, NTM-AS2, NTM-AS3, NTM-AS4, NTM-IT, NTRAS, NTRK3-AS1, NTSR1-AS1, NUBPL-DT, NUCB1-AS1, NUDT16-DT, NUDT19-DT, NUMA1-AS1, NUP133-DT,
NUP153-AS1, NUP214-AS1, NUP50-DT, NUP54-DT, NUP93-DT, NUTM2A-AS1, NUTM2B-AS1, NXN-AS1, NXT1-AS1, NXTAR, OBI1-AS1, OBSCN-AS1, OBSCN-AS2, OCIAD1-AS1, ODC1-DT, ODF2-AS1, OGFR-AS1, OIP5-AS1, OLMALINC, OOEP-AS1, OPA1-AS1, OPCML-IT1, OPCML-IT2, OR2A1-AS1, OR2W1-AS1,
OR4M2-OT1, OS9-AS1, OSBPL10-AS1, OSER1-DT, OSGEPL1-AS1, OSMR-DT, OSTM1-AS1, OSTN-AS1, OTP-AS1, OTUD6B-AS1, OTULIN-DT, OTX2-AS1, OVAAL, OVCH1-AS1, OVOL1-AS1, OXA1L-DT, OXCT1-AS1, OXCT1-AS2, OXR1-AS1, P3H2-AS1, P4HA2-AS1, P4HA3-AS1, P4HB-AS1, PABPC1L2B-AS1, PABPC4-AS1,
PABPC5-AS1, PACERR, PACRG-AS1, PACRG-AS2, PACRG-AS3, PAK4-AS1, PAK6-AS1, PALB2-AS1, PALLD-AS1, PALM2AKAP2-AS1, PAM-AS1, PAN3-AS1, PANCR, PANDAR, PANK1-AS1, PANK2-AS1, PANTR1, PAPLN-AS1, PAPLN-AS2, PAPOLA-DT, PAPPA-AS1, PAPPA-AS2, PAPSS1-AS1, PAQR5-DT, PAQR9-AS1,
PARAIL, PARAL1, PARD3-DT, PARD6G-AS1, PARM1-AS1, PARP11-AS1, PARP8-AS1, PART1, PARTICL, PATJ-DT, PATL1-DT, PAUPAR, PAX6-AS1, PAX8-AS1, PAXBP1-AS1, PAXIP1-AS2, PAXIP1-DT, PBX1-AS1, PBX3-DT, PBX4-AS1, PCA3, PCAT1, PCAT14, PCAT18, PCAT19,
PCAT2, PCAT29, PCAT4, PCAT5, PCAT6, PCAT7, PCBP1-AS1, PCBP2-OT1, PCBP3-AS1, PCCA-AS1, PCCA-DT, PCDH10-DT, PCDH7-AS1, PCDH9-AS1, PCDH9-AS2, PCDH9-AS3, PCDH9-AS4, PCDHA-AS1, PCDHA-AS2, PCDHB-AS1, PCDHB1-AS1, PCED1B-AS1, PCF11-AS1, PCGEM1, PCGF3-AS1,
PCGF3-AS2, PCHILR, PCMTD1-DT, PCNA-AS1, PCNX4-DT, PCOLCE-AS1, PCOTH, PCSEAT, PCSK6-AS1, PCYT1B-AS1, PDC-AS1, PDCD4-AS1, PDCD6-DT, PDCD6IP-DT, PDE11A-AS1, PDE2A-AS1, PDE2A-AS2, PDE3A-AS1, PDE4B-AS1, PDE4D-AS1, PDE4D-AS2, PDE6B-AS1, PDE6B-AS2, PDE7A-DT, PDE7B-AS1,
PDE9A-AS1, PDGFA-DT, PDGFDDN, PDILT-AS1, PDK2-AS1, PDK4-AS1, PDLIM7-AS1, PDS5B-DT, PDXP-DT, PDYN-AS1, PDZD2-AS1, PDZD2-AS2, PDZRN3-AS1, PDZRN4-AS1, PEA15-AS1, PEARL1, PEBP4-AS1, PEF1-AS1, PEG13, PEG3-AS1, PELATON, PELO-AS1, PELP1-DT, PENK-AS1, PES1-AS1,
PEX5L-AS1, PEX5L-AS2, PFKFB3-AS1, PFKP-DT, PFN2-AS1, PGCKA1-AS1, PGLS-DT, PGM2-DT, PGM5-AS1, PGM5P3-AS1, PGM5P4-AS1, PGR-AS1, PHACTR2-AS1, PHACTR3-AS1, PHC2-AS1, PHKA1-AS1, PHKA2-AS1, PHLDA1-AS1, PHLDA1-DT, PHOX2B-AS1, PI4K2B-DT, PICART1, PICSAR, PIEZO1-AS1, PIGO-AS1,
PIGY-DT, PIK3CA-DT, PIK3CD-AS1, PIK3CD-AS2, PIK3IP1-DT, PIK3R5-DT, PIN1-DT, PINCR, PINK1-AS, PINX1-DT, PIRAT1, PISRT1, PITPNA-AS1, PITPNM2-AS1, PITRM1-AS1, PITX1-AS1, PITX2-DT, PIWIL2-DT, PIWIL4-AS1, PKD1-AS1, PKD1L1-AS1, PKD2-DT, PKD2L2-DT, PKIA-AS1, PKMYT1AR,
PKN2-AS1, PKNOX2-AS1, PKNOX2-DT, PKP4-AS1, PLA2G4C-AS1, PLA2G4E-AS1, PLAC1-AS1, PLAC4, PLBD1-AS1, PLBD1-AS2, PLCB1-IT1, PLCB2-AS1, PLCE1-AS1, PLCE1-AS2, PLCG1-AS1, PLCH1-AS1, PLCH1-AS2, PLCL2-AS1, PLCL2UT, PLCXD2-AS1, PLCXD3-AS1, PLD5-AS1, PLEKHM2-AS1, PLIN3-AS1, PLK4-DT,
PLPP1-DT, PLPPR5-AS1, PLS1-AS1, PLS3-AS1, PLSCR5-AS1, PLUT, PLXDC2-AS1, PLXNA4-AS1, PLXNA4-AS2, PLXNB3-AS1, PLXNC1-AS1, PM20D1-AS1, PMAR72, PMM2-AS1, PNCRNA-D, PNISR-AS1, PNN-AS1, PNRC1-DT, POC1B-AS1, POC5-DT, POLA1-AS1, POLG-DT, POLH-AS1, POLK-AS1, POLR2F-AS1,
POMGNT2-AS1, POPDC1-AS1, PORCN-DT, POT1-AS1, POTEF-AS1, POTEH-AS1, POU2F1-DT, POU2F3-AS1, POU6F2-AS1, POU6F2-AS2, PPARGC1A-AS1, PPARGC1A-AS2, PPEF1-AS1, PPEF2-AS1, PPFIA2-AS1, PPFIA2-AS2, PPIC-AS1, PPM1B-DT, PPM1F-AS1, PPM1J-DT, PPM1K-DT, PPM1L-DT, PPP1CB-DT, PPP1R12A-AS1, PPP1R12A-AS2,
PPP1R13B-DT, PPP1R14B-AS1, PPP1R15B-AS1, PPP1R21-DT, PPP1R26-AS1, PPP1R35-AS1, PPP1R3B-AS1, PPP1R3B-DT, PPP1R9A-AS1, PPP2CA-DT, PPP2R1A-AS1, PPP2R2B-AS2, PPP2R2B-IT1, PPP3CA-DT, PPP3CB-AS1, PPP3R1-AS1, PPP4R1-AS1, PPP4R3B-DT, PPP5C-AS1, PRADX, PRAL, PRAME-AS, PRANCR, PRC1-AS1, PRDM10-DT,
PRDM16-DT, PRDM4-AS1, PRDM5-DT, PRDM6-AS1, PRDM8-AS1, PRDM9-AS1, PRDM9-AS2, PRDX6-AS1, PRECSIT, PREP-AS1, PRICKLE1-AS1, PRICKLE2-AS1, PRICKLE2-AS2, PRICKLE2-AS3, PRICKLE2-DT, PRINS, PRKAA1-AS1, PRKAA1-DT, PRKAB1-AS1, PRKACB-DT, PRKAG2-AS1, PRKAG2-AS2, PRKAR1B-AS1, PRKAR1B-AS2, PRKAR2A-AS1,
PRKAR2B-AS1, PRKCA-AS1, PRKCE-AS1, PRKCE-AS2, PRKCH-AS1, PRKCH-AS2, PRKCQ-AS1, PRKCZ-AS1, PRKCZ-DT, PRKD3-DT, PRKG1-AS1, PRKG2-AS1, PRKG2-AS2, PRKX-AS1, PRMT5-AS1, PRMT5-DT, PRNCR1, PRNT, PRORY, PROSER2-AS1, PROX1-AS1, PRPF19-DT, PRPF31-AS1, PRPF39-DT, PRR11-AS1,
PRR15-DT, PRR29-AS1, PRR34, PRR7-AS1, PRRT3-AS1, PRRX2-AS1, PRSS23-AS1, PSD2-AS1, PSD3-AS1, PSG11-AS1, PSG8-AS1, PSLNR, PSMA3-AS1, PSMB8-AS1, PSMD14-DT, PSMD3-AS1, PSMD6-AS1, PSMD6-AS2, PSMD7-DT, PSMG3-AS1, PSORS1C3, PSPC1-AS2, PTCHD1-AS, PTCSC1, PTCSC2,
PTCSC3, PTENP1-AS, PTGER3-AS1, PTGES2-DT, PTOV1-AS1, PTOV1-AS2, PTPN23-DT, PTPRB-AS1, PTPRC-AS1, PTPRD-AS1, PTPRD-DT, PTPRE-AS1, PTPRG-AS1, PTPRJ-AS1, PTPRK-AS1, PTPRN2-AS1, PTPRN2-AS2, PTPRN2-AS3, PTPRS-AS1, PTPRT-AS1, PTPRT-DT, PURPL, PUS1-AS1, PVT1, PWAR1,
PWAR4, PWAR5, PWAR6, PWARSN, PWRN1, PWRN2, PWRN3, PWRN4, PXN-AS1, PYCARD-AS1, PYCR1-AS1, PYDC2-AS1, PYGO2-AS1, QKILA, QTMAN-AS1, R3HDM2-DT, R3HDML-AS1, RAB11B-AS1, RAB12-AS1, RAB17-DT, RAB27B-AS1, RAB28-DT, RAB30-DT, RAB33B-AS1, RAB35-AS1,
RAB37-AS1, RAB3C-AS1, RAB4A-AS1, RAB5C-AS1, RAB6C-AS1, RABGAP1L-AS1, RABGAP1L-DT, RABGAP1L-IT1, RAD21-AS1, RAD51-AS1, RAD51B-AS1, RAET1E-AS1, RAI1-AS1, RAI14-DT, RALGPS2-AS1, RALY-AS1, RAMP2-AS1, RANBP3-DT, RAP1GAP2-AS1, RAP1GDS1-AS1, RAP2C-AS1, RAPGEF4-AS1, RARA-AS1, RARB-AS1, RASA2-IT1,
RASA3-IT1, RASAL2-AS1, RASGRF2-AS1, RASGRF2-AS2, RASGRP3-AS1, RASSF1-AS1, RASSF10-DT, RASSF3-AS1, RASSF8-AS1, RB1-DT, RBAKDN, RBBP8-AS1, RBFADN, RBM12B-AS1, RBM12B-DT, RBM15-AS1, RBM19-AS1, RBM25-AS1, RBM26-AS1, RBM33-DT, RBM38-AS1, RBM46-AS1, RBM47-AS1, RBM47-AS2, RBM5-AS1,
RBMS3-AS1, RBMS3-AS2, RBMS3-AS3, RBPJ-AS1, RBPMS-AS1, RC3H1-DT, RC3H1-IT1, RCAN2-DT, RCAN3AS, RCC2-AS1, RCCD1-AS1, RDH10-AS1, RDUR, REEP5-AS1, REL-DT, RELA-DT, RENO1, REPIN1-AS1, RERE-AS1, RERG-AS1, RERG-IT1, RETREG1-AS1, REV3L-AS1, REV3L-IT1, RFC1-AS1,
RFPL1S, RFPL3S, RFX2-AS1, RFX2-AS2, RFX3-DT, RFX4-AS1, RFX5-AS1, RGMB-AS1, RGPD4-DT, RGS12-DT, RGS2-AS1, RGS3-AS1, RGS5-AS1, RHOA-IT1, RHOBTB2-AS1, RHOQ-AS1, RHOXF1-AS1, RHPN1-AS1, RIC3-DT, RICTOR-DT, RIMBP2-AS1, RIPOR3-AS1, RMDN2-AS1, RMEL3, RMI2-AS1,
RMST, RN7SK, RN7SL1, RN7SL2, RN7SL3, RNASE11-AS1, RNASEH1-DT, RNASEH2B-AS1, RNF112-AS1, RNF130-AS1, RNF139-DT, RNF157-AS1, RNF180-DT, RNF185-AS1, RNF186-AS1, RNF207-AS1, RNF212-DT, RNF213-AS1, RNF216-IT1, RNF217-AS1, RNF26-AS1, RNF32-AS1, RNF32-DT, RNF4-DT, RNFT1-DT,
RNPC3-DT, ROCR, ROPN1L-AS1, ROR1-AS1, RORA-AS1, RORA-AS2, RORA-AS3, RORA-AS4, RORB-AS1, ROSSALIND, RPAP3-DT, RPH3AL-AS1, RPH3AL-AS2, RPH3AL-AS3, RPL26L1-AS1, RPL30-AS1, RPL32P3, RPL34-DT, RPL37A-DT, RPP38-DT, RPS21-DT, RPS6KA2-AS1, RPS6KA2-IT1, RPS6KB2-AS1, RRAGAP1-AS1,
RRAGC-DT, RRM1-AS1, RRS1-DT, RSF1-IT1, RSF1-IT2, RSL1D1-DT, RSPH1-DT, RTBDN-AS1, RTCA-AS1, RTN4RL1-AS1, RTN4RL1-AS2, RUFY1-AS1, RUNDC3A-AS1, RUNX1-AS1, RUNX1-AS2, RUNX1-IT1, RUNX2-AS1, RUNX3-AS1, RUSC1-AS1, RUSF1-DT, RUVBL1-AS1, RWDD3-DT, RXFP1-AS1, RXYLT1-AS1, RYR3-AS1,
RYR3-DT, S1PR1-DT, SACK1A-AS1, SACK1A-AS2, SACK1C-AS1, SACS-AS1, SAILR, SALL1-AS1, SALRNA1, SALRNA2, SALRNA3, SAMD12-AS1, SAMD4A-AS1, SAMMSON, SAMSN1-AS1, SAP30-DT, SAP30BP-AS1, SAP30L-AS1, SAPCD1-AS1, SAT1-DT, SATB1-AS1, SATB2-AS1, SBF2-AS1, SBNO1-AS1, SCAANT1
